PMC9538974-JCB 202111137 TableS3.xlsx-AD16 EX527 Down Genes GO BP-Unnamed 111
Homo sapiens, Enrichr library Rummagene signatures

Study: PMC9538974
Set type: gene sets mined from supplementary tables of open-access papers
Resource: https://rummagene.com/

Labelled down (12):
AAMP, ASH2L, CALM2, CHST7, CLU, CSPG4, FST, KREMEN1, LGALS12, PCOLCE2, PLAAT5, TINAGL1
